Gene set: TG(22:0/20:3(5Z,8Z,11Z)/20:4(8Z,11Z,14Z,17Z))
Species: Homo sapiens
Database: Harmonizome dataset HMDB Metabolites of Enzymes
Link: http://www.hmdb.ca/metabolites/HMDB46576
Set type: metabolite
Association: protein-metabolite associations by manual literature curation
Measurement: association by literature curation

Genes (34):
- APOA1 (apolipoprotein A1)
- APOA4 (apolipoprotein A4)
- APOA5 (apolipoprotein A5)
- APOB (apolipoprotein B)
- APOC3 (apolipoprotein C3)
- APOE (apolipoprotein E)
- CD36 (CD36 molecule (CD36 blood group))
- CEL (carboxyl ester lipase)
- CES1 (carboxylesterase 1)
- CETP (cholesteryl ester transfer protein)
- CPT1A (carnitine palmitoyltransferase 1A)
- CPT1B (carnitine palmitoyltransferase 1B)
- CPT2 (carnitine palmitoyltransferase 2)
- DGAT1 (diacylglycerol O-acyltransferase 1)
- DGAT2 (diacylglycerol O-acyltransferase 2)
- LIPA (lipase A, lysosomal acid type)
- LIPC (lipase C, hepatic type)
- LIPE (lipase E, hormone sensitive type)
- LIPF (lipase F, gastric type)
- LIPG (lipase G, endothelial type)
- LPL (lipoprotein lipase)
- MGLL (monoglyceride lipase)
- MOGAT1 (monoacylglycerol O-acyltransferase 1)
- MOGAT2 (monoacylglycerol O-acyltransferase 2)
- MOGAT3 (monoacylglycerol O-acyltransferase 3)
- MTTP (microsomal triglyceride transfer protein)
- P4HB (prolyl 4-hydroxylase subunit beta)
- PLB1 (phospholipase B1)
- PNLIP (pancreatic lipase)
- PNLIPRP1 (pancreatic lipase related protein 1)
- PNLIPRP2 (pancreatic lipase related protein 2 (gene/pseudogene))
- PNPLA3 (patatin like domain 3, 1-acylglycerol-3-phosphate O-acyltransferase)
- PNPLA4 (patatin like domain 4, phospholipase and triacylglycerol lipase)
- SLC27A1 (solute carrier family 27 member 1)
